# RELA (RELA proto-oncogene, NF-kB subunit)

Organism: Homo sapiens
Source: ChIP-Atlas target genes
Method: ChIP-seq peaks within 1 kb of the transcription start site, averaged over public experiments; at most 1,000 genes are listed

Genes ranked by mean peak score (1000):
BIRC3, TNFAIP3, NFKBIA, NFKB2, MITD1, WRAP53, TP53, NFKB1, TICAM1, IL4I1, CCNL1, PNRC1, IL32, TRAPPC3, RELB, CCDC107, ICAM1, NFKBIZ, SIRT2, NFKBIB, GPBP1, BNIP1, TNIP1, FBXO48, APLF,
MAP2K3, NOTCH2NLC, MTRNR2L2, NOTCH2NLA, TAPBP, SFR1, MTRNR2L8, ARL14EP, NAB1, HDAC9, CXCL8, TRIP4, NOTCH2, H3C15, H3C14, MAP3K8, B2M, OAS3, NBN, NOTCH2NLB, IRF1, CYLD, C3, MAML2, ATG16L2,
KCTD11, SLC9A8, YME1L1, UNKL, BIRC2, HIVEP1, REL, MRPL45, CTSS, CXCL2, NUP153, TMEM265, MIDEAS, IRF2, NAMPT, SF3B1, ZC3H12C, LACC1, CCDC122, CD83, NFKBIE, SPPL2A, IL6ST, STAT1, TFE3,
CBLL1, STXBP3, KANSL1L, IL7, CYREN, PHLDA1, ARSG, STARD10, ZNRD2, NINJ1, C1S, SYNPO, BCL6B, CCDC3, OPTN, GCA, IFIH1, RRAS, COX18, PLA2G4C, EPB41L2, SEC24A, KLHL5, THOC1, PPP1R15B,
TIFA, BACC1, EDC4, WAC, MRPL54, PARP8, DNAJC10, NCOA7, MTMR14, RELA, GTF2IRD2B, CLIC4, ALAS1, MAD2L1BP, CXCL1, FBXO46, MSANTD3, ABCF1, H4C12, GTF2IRD2, APBA3, DYNLT4, MMP9, GTPBP2, PTX3,
CCDC57, RFFL, MYL5, FCHSD2, SMPD1, CFB, NOCT, ATP5ME, MAPK6, DRAM1, TAP1, PSMB9, EIF2S3, NDE1, MARF1, HILPDA, BBC3, PTK6, PRRT2, POLRMT, MAP3K11, BTBD19, CYB561, INO80C, RCOR3,
GPR137, NKIRAS1, NOLC1, LRCH3, HIP1, PDE4A, CS, EFEMP2, SLC39A14, LPXN, PDZK1IP1, USP49, H4C11, RIGI, SLC2A6, WDR11, BPHL, TJAP1, GPR68, POLR1F, RFX1, TTC23L, SLC35E2B, TNIP3, UBE2D3,
COLEC10, KBTBD2, MED18, CBX5, CFLAR, RGPD2, RGPD1, RAB5IF, TNFRSF9, ZFP36L1, NFE2L2, STX11, CSF1, NEURL3, CXCL3, HLA-A, ETS1, P4HA1, IKZF3, MAP3K2, CFAP298-TCP10L, CFAP298, TRAF3, KDM2A, SHISA5,
TANK, MAK, UEVLD, ANKRD33B, RND1, SMG1, TMEM50A, PTPN2, POLR2J3, TYK2, SMG7, PNKD, CNOT1, HNRNPL, RNF207, UBN2, SGPP2, H4C3, H3-3B, TNFAIP2, IL7R, MICOS10-NBL1, MICOS10, NR1D2, FAM110A,
DPP3, LUC7L2, TMEM63B, MRPL14, WDR89, QTRT2, CCDC191, COQ8B, C16orf46, COMMD3-BMI1, COMMD3, ACOT7, ZBTB25, ZBTB1, SDC4, NRAS, SBNO2, ZBBX, GSTP1, METTL21A, ZNF605, TRAF1, HNRNPA1, TAF4B, ADAR,
FMC1-LUC7L2, IER3, PDZD2, PDCD5, CHMP4B, AIM2, AZIN1, GORAB, CACHD1, RBX1, ITPKC, KBTBD7, RIPK2, MAFA, H2AC19, H2AC18, NSUN6, ECI1, ERN1, BBLN, ZBTB11, PARK7, ANP32E, ZNF3, ARL5B,
SGO1, UQCRC2, RNF213, EIF5A, SLC22A23, CBR3, WDR74, TNFAIP1, IFT20, TCF4, NFKBID, RMDN1, IKBKE, H4C15, H4C14, TSG101, DENND4A, FMC1, RAPH1, DSCAML1, LRG1, C1orf159, OSMR, CCDC102A, LIMD2,
SIRT4, DOCK10, BAD, S100A3, SDE2, RWDD2B, SLC25A45, SDCBP, AKT3, RPS27A, CLHC1, ZBTB4, POLR2A, METTL2B, NAP1L1, PAK4, PTP4A2, FAM167A, PLLP, NDUFB7, CXCL10, SEC14L1, FDPS, RFX2, ANKRD13D,
AFTPH, SDCBP2, CNTNAP1, CCR10, HSPE1-MOB4, HSPE1, HSPD1, PTGER4, MEGF8, TJP2, DUT, SNRPE, UNK, CLPB, ABT1, TDRD7, QKI, YJU2B, ISG20, ZNF497, IFNAR1, DPH1, STX6, PANX1, ZNF670,
ZFP36L2, PBX2, PEX7, MIS18A, DARS1, APTX, NIBAN1, NOB1, NDUFV2, HLA-B, CLK4, DLD, SREBF2, RFX5, UMPS, H2BC4, YARS2, TMEM205, CCDC159, CACUL1, MRPS24, ZC3H3, C5orf24, LOC114841035, FKBP2,
POLDIP3, MIOS, EIF4A2, MT2A, SKIDA1, MAPK14, CEP135, SLC37A4, LCN2, ELF3, HIKESHI, WDTC1, DNAJA1, NOD2, VPS28, HNRNPH3, PBLD, ASF1B, CXCL11, H4C8, PGBD4, EMC7, RBPJ, EBI3, GATAD2B,
DCP1A, RFXANK, BORCS8, RMP64, RPL23A, RPL6, HNRNPU, HROB, DST, JUND, SLC35H1, C6orf62, CLUH, PPP1R12C, ATP2C1, CKS2, BCL3, DYNLL1, SIK3, SRSF7, USP37, CNOT9, TYW3, CRYZ, SRSF11,
H4C2, RTF2, B9D1, AP2S1, PATL1, VCAM1, PAK1, PAN2, RIOK1, CAGE1, H2AC6, TLN1, CREB3, MTF2, RAB30, BRAF, LY6K, SRPK1, SLC3A2, RICTOR, OPA3, ZCCHC4, PKIG, EHD1, CCDC28B,
ATAD2B, GEM, ZC3H11A, SS18, NUP35, PLGRKT, CYFIP1, NEK8, GSN, ADGRG1, IFNGR2, GALNT18, ATP5MC1, DIABLO, PPP1R11, DUS4L-BCAP29, DUS4L, STRIP1, TOR2A, HNRNPH1, NMNAT1, LZIC, SINHCAF, ADRM1, ALG6,
PGAM5, PTPN1, MARCHF3, PSMA1, GMFB, PES1, CCDC174, HIVEP2, CASP10, UCKL1, CREM, IL6, SLC31A1, FKBP15, WDR54, C2orf81, BTRC, CCDC124, YEATS4, TIPE1, POLA2, FBRS, PRKCD, SPRED2, PLEKHA1,
PARP2, NUF2, NNMT, SLC25A12, IMMP2L, CSNK1G2, TRIB1, PRDX1, DZIP3, CIP2A, NXT2, ALDOA, GRAMD1A, PSMC3IP, ZBTB10, GPATCH2L, SSBP2, SRSF2, MFSD11, TTLL12, RPS14, NUP107, TNFRSF4, FOXP4, LRMDA,
CCDC93, MZF1, RPS29, RPS6KA2, NME1-NME2, NME1, CORO1C, MAP4K2, RPRD2, PPAN-P2RY11, PPAN, RGS3, DMWD, PPFIBP2, ABI1, ERCC1, SEC16A, C9orf163, GABPB1, DUSP6, FDXR, SCNM1, LYSMD1, CNKSR3, POC5,
ZFAND3, TMEM69, ZBED11, GATAD2A, INKA2, MRPL34, PMAIP1, NDUFS7, FAM222B, CSTF1, AURKA, UBQLN4, LAMTOR2, SOD2, USP12, MTHFR, CLCN6, BCL2A1, MAN2C1, POFUT2, MRPL24, C12orf57, AMACR, PITPNB, DYNC2H1,
TEF, DDX39B, ALKAL2, SAE1, NDUFA6, JAGN1, ZNF335, RFC2, EIF1, ACKR3, BEST3, FAAP20, SH3PXD2A, TOB2, RCAN1, SPACA6, HEMK2, DDX20, RFX3, RPP38, ZNF221, LIMS1, MAP4K4, NFAM1, EMC2,
H4C5, CFAP418, SLC9D1, DCUN1D2, SMG9, HBP1, RHBDD2, YAF2, SLC35E2A, DHX30, PRPF39, RPL36, PPID, F3, RABL3, GTF2E1, E2F6, STK32C, SNUPN, LRRC27, CYCS, TMTC2, PILRA, CLTC, ZBTB26,
ZBTB45, STRADA, PICALM, ACTR3, POR, NUP62, ATF5, GTF2H4, WDR43, CHCHD3, PHF12, TCEA2, SERPINB8, SPATA6L, UBB, GHRL, CTU1, TFPI2, H4C4, FGF1, RBM17, AGTRAP, LRRC49, FAM227B, DTWD1,
SUCLG1, SRF, RAD23B, PPP6R1, KMT2A, MYADM, RCC1, SLC35A4, APBB3, SIRT6, ANKRD24, VHL, GXYLT2, ELL2, KLHL32, SF3B5, HNRNPC, NOTCH1, RPS19, DCAF8, ICAM2, OPA1, SCAMP3, ZNF658, TSPAN10,
NPLOC4, CHMP2A, CGAS, RAP2C, NDUFAF4, TAF5, UBE2O, AANAT, H4C9, ARL6IP5, TSNAXIP1, RANBP10, SSH1, VEZF1, PLTP, FBXO15, DYNC2I1, THAP12, GVQW3, ACAP2, EEF1A1, ZNF24, ANKRD26, LRRC40, ETV6,
RRAD, MATR3, TIMM21, SERF1B, SERF1A, EMSY, CA11, BCL10, IL18R1, PIK3R1, MATCAP2, HEXIM1, TAGLN2, RASSF2, SHMT2, UBFD1, EARS2, MPC2, DCAF6, CARS1, TSSC4, ZMPSTE24, SCAF11, SPOP, TBC1D22A,
KIF14, POLR2J, EIF2D, TECPR2, CINP, R3HDM2, SIX5, MOK, TAF13, WDR25, WARS1, ACYP1, ANKRD54, MAPK1IP1L, TAF6, CNPY4, PLEKHG6, ZC2HC1C, XRCC5, HBS1L, SLC39A13, ME1, TUBD1, RPS6KB1, ECT2,
FAM120B, YJU2, MAST4, SIRT1, CANT1, RAB21, KDM1A, ATXN2L, ITGB1, PTGS2, MRPS33, RSPH14, CDK12, HMGB1, PCIF1, ASB9, WDR7, DDR2, SLC52A2, FBXL6, SPAG7, NUDCD1, MFSD2A, ELF1, HES1,
SNRK, MCL1, SH3TC2, RPS7, CNOT4, MAFF, RPS6, RPL31, BRD2, FSCN1, NOP53, CYC1, NCOA5, SPRTN, EXOC8, TM4SF1, DDX42, CCDC47, PSMA4, MEPCE, CHMP7, SMG6, STX12, KDM8, CRK,
USPL1, STK11IP, UBE2Q1, INO80B, WDR4, PTPN13, KIF23, PIGV, NDUFS3, KBTBD4, SRFBP1, RHPN1, RPS2, IST1, SNAP47, PTPN12, SUN2, SURF6, IRGQ, KBTBD6, KLHL27, ARHGAP31, PLEC, GBA1, BFSP1,
LRP12, ING2, ESPL1, GABARAPL1, NRARP, DNAJC25-GNG10, DNAJC25, CYTH2, FKBP1A, CENPS-CORT, CENPS, SBNO1, SIK1B, SIK1, ZFAND5, ZCCHC8, SIAH1, BTG3, CXCL5, MGRN1, SIPA1, ANO9, NBPF1, EIF2S2, YIPF3,
POLR1C, GPX1, CHURC1-FNTB, CHURC1, FBXO31, ING1, OTUB1, TMEM59, SRSF1, UBE4B, DNAAF2, PRIM2, MICOS13, HSD11B1L, PAFAH2, TRPV3, ZNFX1, WHR1, DXO, ESM1, DNAJC16, ZBTB17, GDF5, FLOT1, FASN,
CLCN3, RAB13, TTC27, SF3A3, ZNF428, TSC22D4, BTG2, MIER1, TFG, RPL24, SMPD2, PPIL6, ALG10B, DIXDC1, LINS1, ASB7, GOLGA1, ARF4, XRCC2, MTX1, BCAT1, DICER1, ITFG2, SRSF10, UBA52,
TBC1D12, TRIM36, RAB38, GTF2B, SPHK2, RPL18, SLC30A1, PACSIN2, SPG21, KHDRBS1, ASCC1, ANAPC16, IRF2BPL, EMP3, UBOX5, FASTKD5, EIF2B3, SSBP1, BOD1, AURKAIP1, PPP1R8, MAN1B1, UPP1, IFT70A, SMIM14,
AP3B1, ETFRF1, DNAI7, COQ10B, ASS1, KCNN3, AKR1B15, NAT10, DHRS7B, DNAJB12, MRPS23, RPL37, TMBIM6, AHI1, E4F1, IFRD2, SEC23B, MICALL1, TP53BP2, PUM1, BEND6, CIPC, SGTA, KANSL3, VTA1,
NMBR, DHDDS, DDX18, IPO4, MRPL10, LRRC46, EPS8L3, RC3H2, MRPS18C, HELQ, USP2, TDP2, ACOT13, THAP5, DNAJB9, PRRC2C, MEF2C, ZNF436, RAD50, KLC1, GALK2, ATP5MC2, CHD4, RGL1, RSRP1,
LENG1, PDIA4, INTS5, TBC1D15, KPTN, CIC, SELE, RPGRIP1L, FTO, TOR1AIP1, SLC60A2, TBL1X, SMNDC1, PPP1R15A, FNDC3B, MTRNR2L9, AP3S2, ATR, ALOX5AP, RPL27, STAT3, MED23, PGAM1, MTIF2, USP18
